Organism: Homo sapiens
Source: ChEA3 tissue library, endocrine glands
Content: genes co-expressed with the factor in samples of this tissue

Co-expressed genes (300):
DHFR, NCAPH, SKA3, TEX19, PAX2, TYMS, RAD54B, TERT, KIF18B, ZWINT, NKX2-5, KRT81, CCNA2, KIF4A, SLC7A5, LY6K, TCF19, MYBL2, PAICS, B4GALNT1, ZIC2, TEDC2, SHCBP1, GBX2, CDH4,
MCM4, IRAK1, RP11-1166P10.1, KPNB1, ZNF488, MGAT5B, CHAF1A, ELFN2, LMNB2, RP11-381E24.1, NYX, CDCA8, NOLC1, CNN2P1, WNT10B, JPT2, RP11-564D11.3, MCM2, CEP55, KIF11, FOXM1, MKI67, IPO4, CSE1L, FEN1,
SAPCD2, GALNT14, PKN3, SLC17A3, PARP1P1, MCM3, BCO1, CTB-60B18.15, FOSL1, UGT2B7, CPNE7, CDCA7, TUBA1C, TFAP2A, HNF1B, CARD10, ADAMTS3, CDCA5, PHF19, TOMM40, KIFC1, RUMY2, POP1, NCAPD2, PTDSS1,
RHBDL3, BTBD16, ANLN, ARHGAP11A, COTL1, RFWD3, SLC10A5, WWTR1, SGK2, RP11-815J4.7, TACC3, SACK1D, WNT7B, DSCC1, UCK2, MCM6, SPDL1, TUBB, RACGAP1, MNX1, TAS2R2, GGH, NECTIN1, RP11-356M20.1, MYH16,
TMPO, SMC4, PRIM1, ENO1, TPX2, LOXL2, VARS1, RP11-805F19.4, S1PR5, FANCI, FIGNL1, ARL4C, RAD51AP1, ACTL8, AC013444.1, LFNG, ESPL1, KIF23, RP11-173M1.5, NCEH1, PLEC, ECT2, CAD, TFDP1, NCAPG,
AURKB, ALX4, ATAD3A, NUP188, PKM, PLK1, LBR, TRNP1, GNRHR2P1, CGB8, AC125634.1, TLL2, IQGAP3, TM4SF18, RP5-903E17.2, GPR45, BOP1, ANKRD33B, CATSPERQ, DNMT1, NIBAN1, ALPK2, LMNB1, HJURP, EXT1,
EHD1, PIGZ, SNX18P7, S100A16, CNIH2, RRAS2, RHEBL1, ROPN1L, KCNMA1, TOP2A, LRRN4, PABPC1, KHSRP, ERCC2, RP11-101E3.5, SERTAD4, WDR5, TPM3, HAVCR1, MTFR2, BRINP1, SLCO1B1, UHRF1, PSMD2, KRT85,
PRR11, RP4-576H24.4, RCC2, GINS1, FAM81A, MPZL1, RP11-697E2.6, TTLL12, CYP27C1, CCT3, NCAPD3, CDKN2A, CFAP184, UBASH3B, TOR4A, KIF14, CH17-296N19.1, CDCA4, DDX21, KIF2C, SLC7A1, H2AX, CCNB2, ABCA12, EXOSC9,
CDCA2, TONSL, AC005077.14, FJX1, CENPF, KIF20A, RP11-49I11.2, TM4SF19-DYNLT2B, RRS1, RPUSD1, PYCR1, MSANTD3, CCT4, MAP4K4, PCNA, PITX1, FLNA, HGH1, CIP2A, AC005363.9, SRPK1, S100A3, CES1P2, RAD51, BUB1,
MTHFD2, ASPM, CAMSAP1, GAS2L1, NPM1, CARM1, XRCC6, PDLIM2, DARS2, LTO1P1, RRP1B, ARSL, APOBEC3B, HSP90AA1, NEK6, RP11-49I11.3, TMED10P1, AURKA, TIMELESS, SLC1A5, NRAS, NBN, NOL6, RGS20, OR1F1,
FAM219A, ARMC1, RANGAP1, CSPG5, CALB2, MYBL1, POLQ, LIG1, PLK2, HDGF, METAP1, ACLY, MTDH, SLC25A22, TTK, RP13-644M16.5, MYC, DHX9, MAD2L1, KRT87P, POLR3G, TMEM201, PSRC1, GOLGA8UP, IPO9,
EIF5A, MELK, C12orf75, DHFRP1, ILF2, IGSF23, INCENP, SPAG5, TTLL4, TFAM, CDC45, AXL, AC243687.1, PAX6, RP11-989E6.13, PSMD5, MLLT11, C18orf54, CYP2J2, PUF60, HSPA8, ASAP1, CENPA, TSPAN14, NUCLEOLIN

Transcription factor: CBX2 (chromobox 2)
